# vitamin metabolic process

Organism: Homo sapiens
Source: miEAA, miRPathDB GO Biological process mature

microRNAs (1):
- hsa-miR-125b-5p
